epidermal cell differentiation
Danio rerio, FishEnrichr library Phenotype GeneRIF

Set type: genes linked to the term through PubMed papers that mention both

Genes (10):
svep1, pax7b, eps15l1a, irf6, egfra, scube1, agtpbp1, pax7a, igf1, fn1b
